ETV2 (Homo sapiens): relations recorded in curated interaction databases

ETV2 interacts with KDM3A (BioGRID) [PMID 16619273]; TFRC (IntAct/BioGRID) [PMID 30021884].